# inositol-1,4,5-trisphosphate 5-phosphatase activity

Organism: Candida parapsilosis CDC317
Source: Gene Ontology annotations
Aspect: molecular function
Evidence codes: IEA electronic annotation

Catalysis of the reaction: 1D-myo-inositol 1,4,5-trisphosphate + H2O = 1D-myo-inositol 1,4-bisphosphate + phosphate.

Genes annotated directly (1):
- CPAR2_703270 (phosphatidylinositol-3-/phosphoinositide 5-phosphatase): enables, IEA

Identifier: GO:0052658
Parent terms: is a inositol-polyphosphate 5-phosphatase activity
